# positive regulation of smoothened signaling pathway

Organism: Xenopus tropicalis
Source: Gene Ontology annotations
Aspect: biological process
Evidence codes: IBA biological aspect of ancestor; ISS sequence or structural similarity

Any process that activates or increases the frequency, rate or extent of smoothened signaling.

Genes annotated directly (4):
- drc4 (dynein regulatory complex subunit 4): involved in, IBA
- setd7 (SET domain containing (lysine methyltransferase) 7): acts upstream of or within, ISS
- armc9 (armadillo repeat containing 9): acts upstream of or within, ISS
- tubd1 (tubulin delta 1): acts upstream of or within, ISS

Identifier: GO:0045880
Synonyms: positive regulation of hedgehog signaling pathway; positive regulation of hh signaling pathway; positive regulation of smoothened signalling pathway; up regulation of smoothened signaling pathway; up-regulation of smoothened signaling pathway; upregulation of smoothened signaling pathway
Parent terms: is a regulation of smoothened signaling pathway; is a positive regulation of signal transduction
Regulates: positively regulates smoothened signaling pathway
